microRNA set: PFDN1
Species: Homo sapiens
Database: miEAA, NPInter precursor

microRNAs (2):
hsa-mir-24-1, hsa-mir-98
